positive regulation of calcium ion transport into cytosol
Bos taurus, Gene Ontology annotations

Any process that increases the rate of the directed movement of calcium ions into the cytosol of a cell. The cytosol is that part of the cytoplasm that does not contain membranous or particulate subcellular components.

Identifier: GO:0010524
Parent terms: is a positive regulation of cytosolic calcium ion concentration; is a regulation of calcium ion transport into cytosol; is a positive regulation of calcium ion transmembrane transport
Regulates: positively regulates calcium ion transport into cytosol
Aspect: biological process
Evidence codes: IEA electronic annotation

Genes annotated directly (1):
- P2RX4 (purinergic receptor P2X 4): involved in, IEA
